GO term: stamen development
Species: Arabidopsis thaliana
Database: Gene Ontology annotations
Description: The process whose specific outcome is the progression of the stamen over time, from its formation to the mature structure.
Identifier: GO:0048443
Parent terms: is a floral organ development; is a phyllome development; part of androecium development
Child terms with annotated genes: stamen morphogenesis (11); anther development (73); stamen filament development (14)
Aspect: biological process
Evidence codes: IBA biological aspect of ancestor; IEA electronic annotation; IGI genetic interaction; IMP mutant phenotype

Genes annotated directly (23):
- ABCB1 (ATP binding cassette subfamily B1): acts upstream of or within, IGI with ABCB19 PMID:18628351; IMP PMID:35512423 | involved in, IEA
- ABCB13 (P-glycoprotein 13): involved in, IEA
- ABCB19 (ATP binding cassette subfamily B19): acts upstream of or within, IGI with ABCB1 PMID:18628351; IMP PMID:35512423 | involved in, IEA
- AG (K-box region and MADS-box transcription factor family protein): acts upstream of or within, IMP PMID:15634696
- AP3 (K-box region and MADS-box transcription factor family protein): involved in, IMP PMID:1346756
- AT1G15330 (Cystathionine beta-synthase (CBS) protein): involved in, IMP PMID:21533063
- AT2G22370 (mediator of RNA polymerase II transcription subunit): acts upstream of or within, IGI with AP2 PMID:23326539
- AT5G05280 (RING/U-box superfamily protein): acts upstream of or within, IMP PMID:23347376
- CBSX4 (Cystathionine beta-synthase (CBS) family protein): involved in, IMP PMID:21533063
- COI1 (RNI-like superfamily protein): acts upstream of or within, IMP PMID:27756820
- CYP71 (cyclophilin71): acts upstream of or within, IMP PMID:17704213
- CYP90D1 (cytochrome P450, family 90, subfamily D, polypeptide 1): acts upstream of or within, IGI with ROT3 PMID:17138693
- GRP2 (glycine rich protein 2): acts upstream of or within, IMP PMID:17123099
- JAG (C2H2 and C2HC zinc fingers superfamily protein): involved in, IBA
- MYB21 (myb domain protein 21): acts upstream of or within, IMP PMID:16805732; IMP PMID:21447791
- MYB24 (myb domain protein 24): acts upstream of or within, IMP PMID:16805732; IMP PMID:21447791
- MYB57 (myb domain protein 57): acts upstream of or within, IMP PMID:21447791
- NUA (nuclear pore anchor): acts upstream of or within, IMP PMID:17513499
- NUB (C2H2 and C2HC zinc fingers superfamily protein): acts upstream of or within, IGI with JAG PMID:16554365 | involved in, IBA
- OPR3 (oxophytodienoate-reductase 3): acts upstream of or within, IMP PMID:27756820
- SDG2 (SET domain protein 2): acts upstream of or within, IMP PMID:20937886
- SEP4 (K-box region and MADS-box transcription factor family protein): acts upstream of or within, IMP PMID:15530395
- TWD1 (FKBP-type peptidyl-prolyl cis-trans isomerase family protein): acts upstream of or within, IMP PMID:35512423

Further genes annotated to more specific terms (82):
- AT2G27460 (sec23/sec24 transport family protein)
- RPK2 (receptor-like protein kinase 2)
- GAMMA CA2 (gamma carbonic anhydrase 2)
- SAUR63 (SAUR-like auxin-responsive protein family)
- PGAZAT (polygalacturonase ADPG2-like protein)
- PUB4 (RING/U-box superfamily protein with ARM repeat domain-containing protein)
- SPL13A (Squamosa promoter-binding protein-like (SBP domain) transcription factor family protein)
- ROXY1 (Thioredoxin superfamily protein)
- NIK3 (NSP-interacting kinase 3)
- AMS (basic helix-loop-helix (bHLH) DNA-binding superfamily protein)
- CPD (Cytochrome P450 superfamily protein)
- EMS1 (Leucine-rich repeat transmembrane protein kinase)
- SAF1 (F-box/RNI-like superfamily protein)
- AT2G23950 (Leucine-rich repeat protein kinase family protein)
- bZIP1 (basic leucine-zipper 1)
- SPL13B (Squamosa promoter-binding protein-like (SBP domain) transcription factor family protein)
- AT2G31210 (basic helix-loop-helix (bHLH) DNA-binding superfamily protein)
- MYB80 (myb domain protein 103)
- TDF1 (Duplicated homeodomain-like superfamily protein)
- TCP15 (TCP family transcription factor)
- TPD1 (tapetum determinant 1)
- MYB33 (myb domain protein 33)
- SPL8 (squamosa promoter binding protein-like 8)
- CHAL (allergen-like protein)
- AT2G31220 (basic helix-loop-helix (bHLH) DNA-binding superfamily protein)
- BRI1 (Leucine-rich receptor-like protein kinase family protein)
- AT4G01810 (Sec23/Sec24 protein transport family protein)
- TGA9 (bZIP transcription factor family protein)
- CSI1 (binding protein)
- LFR (ARM repeat superfamily protein)
- DAD1 (alpha/beta-Hydrolases superfamily protein)
- CTF7 (protein CTF7)
- GIK (Putative AT-hook DNA-binding family protein)
- SPL2
- WUS (Homeodomain-like superfamily protein)
- CEP1 (Cysteine proteinases superfamily protein)
- AT4G19180 (GDA1/CD39 nucleoside phosphatase family protein)
- STY1 (Lateral root primordium (LRP) protein-like protein)
- AT4G16270 (peroxidase superfamily protein)
- RPN10 (regulatory particle non-ATPase 10)
- GRP17 (glycine rich protein 17)
- FHA2 (SMAD/FHA domain-containing protein)
- LRP1 (Lateral root primordium (LRP) protein-like protein)
- ADPG1 (Pectin lyase-like superfamily protein)
- MS1 (RING/FYVE/PHD zinc finger superfamily protein)
- AT5G45780 (Leucine-rich repeat protein kinase family protein)
- SARK (Leucine-rich repeat protein kinase family protein)
- TGA10 (bZIP transcription factor family protein)
- MYB65 (myb domain protein 65)
- AT1G34640 (peptidase)
- AT1G29430 (SAUR-like auxin-responsive protein family)
- IAA19 (indole-3-acetic acid inducible 19)
- BOB1 (HSP20-like chaperones superfamily protein)
- SPL9 (squamosa promoter binding protein-like 9)
- SPL15 (squamosa promoter binding protein-like 15)
- ATXR6 (TRITHORAX-RELATED PROTEIN 6)
- RUS4 (root UVB sensitive protein (Protein of unknown function, DUF647))
- STY2 (Lateral root primordium (LRP) protein-like protein)
- ARPN (plantacyanin)
- AT2G02970 (GDA1/CD39 nucleoside phosphatase family protein)
- LOX3 (lipoxygenase 3)
- AT1G06170 (basic helix-loop-helix (bHLH) DNA-binding superfamily protein)
- CLL2 (EPIDERMAL PATTERNING FACTOR-like protein)
- PM-ANT (Mitochondrial substrate carrier family protein)
- GRP19 (glycine-rich protein 19)
- SWEET13 (Nodulin MtN3 family protein)
- CYP94B3 (cytochrome P450, family 94, subfamily B, polypeptide 3)
- DTX35 (detoxifying efflux carrier 35)
- SHI (Lateral root primordium (LRP) protein-like protein)
- LOX4 (PLAT/LH2 domain-containing lipoxygenase family protein)
- CLL1 (allergen-like protein)
- XTH28 (xyloglucan endotransglucosylase/hydrolase 28)
- AT1G44970 (Peroxidase superfamily protein)
- AT2G31215 (basic helix-loop-helix (bHLH) DNA-binding superfamily protein)
- GAPCP-1 (glyceraldehyde-3-phosphate dehydrogenase of plastid 1)
- RMF (reduced male fertility)
- SPL (sporocyteless (SPL))
- DYT1 (basic helix-loop-helix (bHLH) DNA-binding superfamily protein)
- QRT2 (Pectin lyase-like superfamily protein)
- SRS5 (SHI-related sequence 5)
- SWEET14 (Nodulin MtN3 family protein)
- EFS (histone-lysine N-methyltransferase)
